Inactivation of CSF3 (G-CSF) signaling
Homo sapiens, Harmonizome dataset Reactome Pathways 2024

Link: https://reactome.org/PathwayBrowser/#/R-HSA-9705462
Set type: pathway
Association: protein-pathway associations from curated pathways
Measurement: association by literature curation

Genes (25):
- CSF3 (colony stimulating factor 3)
- CSF3R (colony stimulating factor 3 receptor)
- CUL5 (cullin 5)
- ELOB (elongin B)
- ELOC (elongin C)
- HCK (HCK proto-oncogene, Src family tyrosine kinase)
- JAK1 (Janus kinase 1)
- JAK2 (Janus kinase 2)
- LYN (LYN proto-oncogene, Src family tyrosine kinase)
- RNF7 (ring finger protein 7)
- RPS27A (ribosomal protein S27a)
- SOCS1 (suppressor of cytokine signaling 1)
- SOCS3 (suppressor of cytokine signaling 3)
- STAT1 (signal transducer and activator of transcription 1)
- STAT3 (signal transducer and activator of transcription 3)
- STAT5A (signal transducer and activator of transcription 5A)
- STAT5B (signal transducer and activator of transcription 5B)
- SYK (spleen associated tyrosine kinase)
- TYK2 (tyrosine kinase 2)
- UBA52 (ubiquitin A-52 residue ribosomal protein fusion product 1)
- UBB (ubiquitin B)
- UBC (ubiquitin C)
- UBE2D1 (ubiquitin conjugating enzyme E2 D1)
- UBE2D2 (ubiquitin conjugating enzyme E2 D2)
- UBE2D3 (ubiquitin conjugating enzyme E2 D3)
